# PITX2 (paired like homeodomain 2)

Organism: Homo sapiens
Source: ChEA3 tissue library, liver
Content: genes co-expressed with the factor in samples of this tissue

Co-expressed genes (300):
TAFA4, MFSD6L, CTSV, UGT3A2, DRD2, ITLN2, URAD, CDKN1C, CLDN19, KCNK10, SKP2, BIN1, PWWP3B, B4GALT4, BRSK1, TMEM215, HTR1E, TMEM255A, SLC2A7, ODC1, ZNF826P, GATA5, RTL9, SMIM10L2A, TCAF1,
DUOX1, REEP1, IGSF1, SYTL5, CACHD1, ZNF614, LAMA1, SLC35G1, GRIP1, RBM11, APLP2, NEU1, IHH, FAM220CP, RP11-810H18.1, TRIM24, FMO1, GPR101, INPP5F, ZNF702P, KPNA3, AFP, TMEM229A, SYT6, RP11-366M4.14,
TDP2, KIF26B, LRRC1, LL0XNC01-131B10.2, OR4E1, VCAM1, DCPH1, CCDC183, FLRT3, GPRIN2, TRIM3, DLGAP3, APOA4, NLRP2, PCDH20, BMP2, PAQR7, TYRO3, EDARADD, MDFI, SERPINA7, TDRD7, HMGCR, MOB3B, DNMT3B,
PLEKHH1, ATP12A, P3H2, CDH2, TRIM71, APELA, CCKBR, CAMK2D, TMEM200A, P2RY6, HTR1A, HACD2, SYT4, PDE6A, PROM1, STX3, NAALAD2, AK4, ZNF486, TGM7, NCAPD2P1, DPP4, F2RL1, HAVCR1, SLC7A6,
SYAP1, ST8SIA2, MEIS3P2, PNLIPRP2, XKRX, NDNF, ENTREP2, SEC24A, TLN2, KIFBP, CYMP, TRIM6, FLRT2, PCP4L1, CTB-147C22.3, AC078899.3, DAG1, ID4, CIB2, PLA2G1B, OLFM3, GPC3, IGSF3, KCNJ16, PTPN13,
SALL4, AQP3, SURF4, DPYSL3, BEX1, FZD5, VSTM5, S100A13, PLS3, ZRANB3, UBE2Q2, CDX2, TUB, RCC2P6, MYF6, CKB, RAB3D, FYRD1, ANKS1A, CDK5RAP2, MYO9A, SORCS1, APBB1, IL36G, PRKCE,
VANGL2, DPPA3, HOOK3, SCUBE2, GABRB1, KRT16P3, RPS6KA3, HEPH, HIC2, PNPT1, NR6A1, PARM1, KCNG3, B3GALNT1, ADGRD1, GJA1, ZFP42, CTPS2, GAL3ST3, S100A14, GOLM1, CGB3, GATA6, DUOXA1, CLDN6,
MAGEL2, ATP5MF-PTCD1, HYCC1, PGM3, MARCKS, CDH1, TFCP2L1, PABPC4L, USP51, SLIT3, COL4A6, CUBN, FAM174B, EPSTI1, VCAN, MFGE8, PAPSS1, MEX3C, OLFML3, SPINK1, TPM3P9, PCDHA10, OTX2, ELOVL4, DAGLA,
RP6-149D17.1, CATSPERG, ZNF761, ATP7B, NEU3, SLC7A7, MYO3A, GVINP2, TMEM88, ZNF615, DIO3, HNRNPA1P27, NMUR1, IGDCC4, MAGED1, OCLN, TESK2, MORF4L2, MIER3, SELENOV, ALPK3, DIPK2A, GALNT12, CASK, GYG2,
DUSP15, PKDCC, B4GALT6, F11R, SLC2A3, MAGED2, CRISPLD1, RBP2, LGALS16, KLB, DLAT, CMTM4, TMEM41A, ESRP1, PTPN5, CEP350, GSTA2, CTD-2224J9.8, CPE, LY75-CD302, LLGL1, FZD4, GFPT1, THOC5, VRTN,
P4HA1, KLHL13, ZNF391, ADAM23, ASRGL1, FSHR, CDK7, P2RY4, ZNF813, ABCB10P1, AFF2, SLN, PGF, SLC4A8, SACK1F, USP46, GRK3, IGF2BP1, EDA, PSEN1, GRAMD1B, GNS, TMEM64, ARID3B, GSN,
MSMO1, SEMA6D, STARD6, NT5C2, PEG10, ZNF649, RPRM, CIMAP3, CDS1, AMER3, ZFX, CGB8, GPR160, CNOT11, ZNF189, LGR4, SIPA1L1, SPRING1, ADD3, ROBO2, ASIC2, N4BP2, NLRP7, GPR39, PLEKHG6
